Disease: ichthyosis, annular epidermolytic, 2
Species: Homo sapiens
Database: GenCC gene-disease validity submissions
Identifier: MONDO:0859574

Genes (1):
- KRT1 (keratin 1): strong (autosomal dominant, Ambry Genetics)
